unchar-1 iModulon
Salmonella enterica Typhimurium LT2, iModulonDB, dataset core

Category: Uncharacterized
Method: independent component analysis of an RNA expression compendium
Expression variance explained: 0.10%

Member genes:
- STM2749: putative cytoplasmic protein [Transcription]
- STM2750: putative PTS system glucitol/sorbitol-specific enzyme II [Carbohydrate transport and metabolism]
- STM2751: putative PTS enzyme III glucitol [Carbohydrate transport and metabolism]
- STM2752: putative PTS enzyme III glucitol [Carbohydrate transport and metabolism]
- STM2753: putative dehydrogenase [Function unknown]
